# UGGGUGA

Organism: Homo sapiens
Source: miEAA, miRBase Seed family mature

microRNAs (3):
hsa-miR-1262, hsa-miR-4701-3p, hsa-miR-6736-5p
